Pilomatrixoma
Homo sapiens, Human Phenotype Ontology gene annotations

Pilomatricoma is an asymptomatic slowly growing benign cutaneous tumor, differentiating towards the hair matrix of the hair follicle. It is covered by normal or hyperemic skin, and usually varies in size from 0.5 to 3 cm.

Identifier: HP:0030434
Parent terms: is a Skin appendage neoplasm

Genes with this phenotype in their diseases (9):
- APC (APC regulator of Wnt signaling pathway): Attenuated familial adenomatous polyposis (ORPHA:220460, very rare); Familial adenomatous polyposis (ORPHA:733, very rare)
- CREBBP (CREB binding lysine acetyltransferase): Rubinstein-Taybi syndrome due to CREBBP mutations (ORPHA:353277, very rare); Rubinstein-Taybi syndrome due to 16p13.3 microdeletion (ORPHA:353281, very rare)
- CTNNB1 (catenin beta 1): Pilomatrixoma (ORPHA:91414, obligate); pilomatrixoma (OMIM:132600)
- DICER1 (dicer 1, ribonuclease III): Familial multinodular goiter (ORPHA:276399, very rare)
- EP300 (EP300 lysine acetyltransferase): Rubinstein-Taybi syndrome due to EP300 haploinsufficiency (ORPHA:353284, very rare)
- KDM6A (lysine demethylase 6A): Kabuki syndrome (ORPHA:2322, very rare)
- KEAP1 (kelch like ECH associated protein 1): Familial multinodular goiter (ORPHA:276399, very rare)
- KMT2D (lysine methyltransferase 2D): Kabuki syndrome (ORPHA:2322, very rare)
- MAD1L1 (mitotic arrest deficient 1 like 1): mosaic variegated aneuploidy syndrome 7 with inflammation and tumor predisposition (OMIM:620189, 1/1)
